phospholipid transport (GO:0015914)
Danio rerio, FishEnrichr library GO Biological Process GeneRIF

Set type: genes linked to the term through PubMed papers that mention both

Genes (9):
synj1, enpp2, lpar3, lypd6, inpp5d, inppl1a, inppl1b, 192346, pi4k2b
